Organism: Caenorhabditis elegans
Source: Gene Ontology annotations
Aspect: molecular function
Evidence codes: IEA electronic annotation

Genes annotated directly: enables, IEA (12):
cct-4, hsp-75, enpl-1, cct-5, cct-6, cct-2, hsp-60, cct-1, cct-7, cct-8, cct-3, hsp-90

GO term: ATP-dependent protein folding chaperone
Binding to a protein or a protein-containing complex to assist the protein folding process, driven by ATP hydrolysis.
Identifier: GO:0140662
Parent terms: is a protein folding chaperone; is a ATP-dependent activity
